Gene set: PMC4232216 F1
Species: Homo sapiens
Database: Enrichr library PFOCR Pathways 2023
Study: PMC4232216
Set type: genes read from a pathway figure of a published paper
Resource: https://pfocr.wikipathways.org/

Genes (19):
- GDF2 (growth differentiation factor 2)
- SMAD6 (SMAD family member 6)
- BMP5 (bone morphogenetic protein 5)
- BMP7 (bone morphogenetic protein 7)
- BMP2 (bone morphogenetic protein 2)
- SMAD5 (SMAD family member 5)
- GDF5 (growth differentiation factor 5)
- SMAD4 (SMAD family member 4)
- BMP10 (bone morphogenetic protein 10)
- BMP3 (bone morphogenetic protein 3)
- GDF11 (growth differentiation factor 11)
- BMP1 (bone morphogenetic protein 1)
- BMP4 (bone morphogenetic protein 4)
- SMAD1 (SMAD family member 1)
- SMAD7 (SMAD family member 7)
- BMP6 (bone morphogenetic protein 6)
- GDF6 (growth differentiation factor 6)
- GDF7 (growth differentiation factor 7)
- BMP15 (bone morphogenetic protein 15)
